Organism: Macaca mulatta
Source: Gene Ontology annotations
Aspect: biological process
Evidence codes: IEA electronic annotation; ISS sequence or structural similarity

Genes annotated directly (1):
- TGFB3 (transforming growth factor beta 3): involved in, IEA; ISS

GO term: detection of hypoxia
The series of events in which a stimulus indicating lowered oxygen tension is received by a cell and converted into a molecular signal. Hypoxia, defined as a decline in O2 levels below normoxic levels of 20.8 - 20.95%, results in metabolic adaptation at both the cellular and organismal level.
Identifier: GO:0070483
Synonyms: detection of reduced oxygen levels
Parent terms: is a response to hypoxia; is a detection of oxygen
